Organism: Homo sapiens
Source: ChEA3 tissue library, brain
Content: genes co-expressed with the factor in samples of this tissue

Co-expressed genes (300):
GRAP2, GLYATL1B, UBR1, AC006326.3, LRRC74A, RP4-742C19.12, TAS1R3, SPCS2P3, HEMGN, CR1L, KLHL12, BARHL2, FGF17, MTCL2, TPR, MRPL45P1, DYRK2, RP11-476B13.2, CPQ, ALAS2, EIF5A2P1, GLYATL1P4, RPN2, UBAP1, MLLT6,
USP21, ATN1, ATOSB, GLRB, SKI, TLE2, TPCN1, RPSAP57, TENT4A, DAB2IP, SAP18P1, ARHGAP23, NFIX, RP11-646D13.1, GSTO3P, NDST2, GABRA6, ENO2, GRM4, KLC2, PPIP5K1, ADD1, CDC42BPG, ZP2, METTL24,
CDK5RAP2, COX6B1P3, MT-ND4, TSPAN9, KMT2D, HBZP1, TNXB, IDUA, CBLN3, WDR81, MINK1, KIF3C, CD55, MTSS2, SPOCK1, PRRC2A, TMEM151B, CAMSAP3, NRXN2, CHGB, HBA1, ABLIM3, NXPH3, TNPO2, TBC1D13,
SFXN3, RUSF1, INPP5J, HPD, HID1, ANAPC2, ATP1A1, NISCH, CIC, GGT7, GYPB, ABLIM1, GNB1, PKD1, NLGN2, KCNC3, CLSTN3, FAM131B, CAMKK2, MCF2L, MICAL2, UBA1, FBXO45, MT1G, CHN2,
GRIN2C, PIP5K1C, PPP2R5B, ZSWIM5P2, MAPK8IP3, FAT2, MAP4, POLR2A, RP4-800G7.1, PRR12, GRK2, CRTAM, C3orf18, FURIN, HERC2P2, RP11-212F11.1, SHANK1, SH3BP5, ZSWIM8, FOSL2, PPFIA4, CARMIL3, CHERP, RPL23AP89, SPOCK2,
SLC8A2, NPTX1, TUBB4A, SEPTIN3, LRP1, ATP1A3, MT-ND2, NPIPA1, CEP170B, IRF2BP1, MZF1, RUSC2, AP2M1, ATP1B2, PYGB, IQSEC3, UBL3, GABRD, ZBTB4, HDAC5, PTPN22, MEGF8, KCNK9, SCAF1, MAN2A2,
MACROD1, SRCIN1, HDAC10, IL16, CORO2B, SREBF2, SPTB, EMX1, PRR35, STXBP1, GABBR1, MTCL1, CBX7, APPBP2, TIAM1, CLSTN1, SLC22A31, CRTC1, CNTNAP1, TESK1, DOC2B, DENND4B, STX1B, GNAO1, ANK1,
HBZ, RPS6KA4, EEF1A2, LLNLR-285B5.1, GDI1, CDKN1B, SH3GL2, TSC2, TMEM63C, DLG4, CALCOCO1, JADE2, CLIP2, MGRN1, PHLDB1, LCN8, SPTBN2, ARHGEF17, LETM2, PKD1P1, FSTL5, CAT, NIPAL3, MEF2D, SAMD14,
KCND2, ABTB1, NFS1, SCHIP1, HBG1, FAM197Y6, CLIP3, GRID2IP, KCNC1, WSCD2, TLE5, IQSEC1, ANKH, SYNGR1, GNG13, SHISA8, RAB11FIP5, TSSK5P, PACS1, CTB-102L5.4, SCAMP5, STRADA, WBP2, ITM2B, MDGA1,
FMNL1, AHSP, FBXO41, HPCAL1, SEMA3G, CAMTA2, VN1R17P, SLC12A5, TBC1D9B, AJM1, SUN2, TRIM3, GALNT17, OBSCN, KCTD2, HBG2, EML3, AP2B1, PRAG1, LMAN1L, GRIK5, RALGPS1, GRINA, FKBP8, ATP6V1G2,
AMPD2, HMGN2P7, SCN1B, PRKCSH, TOM1L2, PLK5, MAPT, MT-CO1, NOMO1, RNF112, MADD, CKS1BP7, MAP3K10, APBB1, SSH3, CD36, CTIF, DACT1, BCL9L, NCOR2, DCTN1, AC000078.5, KIAA0513, RAI1, NDRG4,
HBA2, NOMO3, ADGRL1, SEMA7A, ZNF99, SLC6A17, FAM120B, ST8SIA5, ZNF652, GPR162, GRAMD1B, TGOLN2, CAPN1, KIF1A, PITPNM1, LENG8, HBE1, TGFB3, TBC1D9, CKB, PPP1R9B, ATP2A2, NRIP2, BCL6, ACAP3

Transcription factor: FOXJ2 (forkhead box J2)
